G1 to G0 transition
Homo sapiens, Gene Ontology annotations

A cell cycle arrest process that results in arrest during G1 phase, whereupon the cell enters a specialized resting state known as G0 or quiescence.

Identifier: GO:0070314
Synonyms: establishment of cell quiescence; G1/G0 transition
Parent terms: is a cell cycle process
Child terms with annotated genes: G1 to G0 transition involved in cell differentiation (4)
Aspect: biological process
Evidence codes: IBA biological aspect of ancestor; IDA direct assay; IMP mutant phenotype; IPI physical interaction

Genes annotated directly (7):
- RPL23 (ribosomal protein L23): acts upstream of positive effect, IMP PMID:19160485
- ECRG4 (ECRG4 augurin precursor): involved in, IBA
- WDR6 (WD repeat domain 6): acts upstream of negative effect, IPI with STK11 PMID:17216128
- CYP27B1 (cytochrome P450 family 27 subfamily B member 1): involved in, IMP PMID:12496369
- ZBTB17 (zinc finger and BTB domain containing 17): acts upstream of negative effect, IDA PMID:19160485
- STRADA (STE20 related adaptor alpha): acts upstream of negative effect, IPI with STK11 PMID:12805220
- STK11 (serine/threonine kinase 11): acts upstream of negative effect, IPI with STRADA PMID:12805220; IDA PMID:17216128

Further genes annotated to more specific terms (4):
CAPN3, GATA6, SLC39A5, ZNF503
